Organism: Homo sapiens
Source: Enrichr library lncHUB lncRNA Co-Expression
Set type: genes whose expression correlates most with the named gene across public RNA-seq samples
Resource: https://amp.pharm.mssm.edu/lnchub/

Genes (100):
AGO2, ANKAR, APLF, ARL5B, ASB18, AVL9, BCLAF3, BMPR2, BOLL, BRWD1, CCDC7, CD200R1L, DGKH, DIAPH2, DLEU7, DNAH7, DNAJB14, EEA1, EYS, FRYL, FSD1L, FSIP2, GCNT7, GDAP2, GLIPR1L1,
GPCPD1, GPR52, GPR82, HYCC2, IL23R, IL7, INO80D, KDM7A, LCOR, LIN7C, LPP, LRTM3, MAP3K2, MKLN1, MYSM1, N4BP2L2, NEBL, NFAT5, NHLRC2, NUFIP2, OCLM, OR1L6, OR2W1, PHF20L1, PLCB4,
PLEKHA3, POU5F2, PP2D1, PRSS48, PTBP3, PUS7L, RAB22A, RBM12B, RBM39, RC3H1, RLIM, ROCK2, SATB2, SKIL, SNX13, SPATA31G1, SPDYE1, SPDYE16, SPDYE5, SPMIP2, SUGT1, TAAR2, TAB3, TAS2R13, TAS2R19,
TAS2R20, TAS2R3, TAS2R30, TAS2R39, TAS2R4, TAS2R42, TAS2R46, TAS2R50, TMEM106B, TTI2, TYW5, UBN2, USP45, VCPIP1, VMP1, VPS13A, XIAP, ZNF207, ZNF26, ZNF283, ZNF326, ZNF460, ZNF518A, ZNF800, ZNF891

Gene set: LINC01450
